Relations of Homo sapiens VRK1 in curated interaction databases, through Pathway Commons

VRK1 interacts with ACACB (IntAct/BioGRID) [PMID 32707033]; AHCYL1 (BioGRID) [PMID 28927264]; AHR (BioGRID) [PMID 33961781]; ALYREF (BioGRID) [PMID 28927264]; ATF2 (IntAct) [PMID 15105425]; ATG16L1 (BioGRID) [PMID 30196744]; ATP5PB (BioGRID) [PMID 33961781]; ATP6V1C2 (BioGRID) [PMID 33961781]; AURKB (IntAct) [PMID 29340707]; BANF1 (BioGRID) [PMID 28927264]; BBS1 (BioGRID) [PMID 33961781]; BIRC3 (BioGRID) [PMID 30948266]; BORCS5 (BioGRID) [PMID 35271311]; BORCS7 (BioGRID) [PMID 35271311]; BRD2 (BioGRID) [PMID 30554943]; BRD3 (BioGRID) [PMID 30554943]; BRD4 (BioGRID) [PMID 30554943, 32416067]; CBX3 (BioGRID) [PMID 28927264]; CD274 (BioGRID) [PMID 32941674]; CENPA (BioGRID) [PMID 34079125]; CFTR (IntAct) [PMID 36012204]; CHTOP (BioGRID) [PMID 28927264]; CIT (BioGRID) [PMID 31586073]; CLIP2 (BioGRID) [PMID 28927264]; CLNS1A (BioGRID) [PMID 35271311].
VRK1 interacts with COIL (IntAct/BioGRID) [PMID 21920476, 26068304, 34079125]; CPVL (IntAct/BioGRID) [PMID 32707033]; CS (BioGRID) [PMID 28927264]; CYP1A1 (IntAct/BioGRID) [PMID 26186194, 28514442, 33961781]; DDX18 (BioGRID) [PMID 28927264]; DDX21 (BioGRID) [PMID 28927264]; DDX3X (BioGRID) [PMID 28927264]; DDX5 (BioGRID) [PMID 28927264]; DHX9 (BioGRID) [PMID 28927264]; DMP1 (BioGRID) [PMID 28927264]; DNAH2 (BioGRID) [PMID 28927264]; DPYSL5 (BioGRID) [PMID 28927264]; EED (BioGRID) [PMID 35271311]; EGFR (BioGRID) [PMID 24797263]; EMD (IntAct/BioGRID) [PMID 32707033]; EVI5 (BioGRID) [PMID 28927264]; EXOSC7 (BioGRID) [PMID 36736316]; FAU (BioGRID) [PMID 28927264]; FBXO28 (BioGRID) [PMID 35271311]; FEN1 (BioGRID) [PMID 22939629]; FGB (IntAct/BioGRID) [PMID 28514442, 33961781]; FOXA1 (BioGRID) [PMID 27926873]; GOLGA7 (BioGRID) [PMID 33961781]; GOLGB1 (IntAct) [PMID 19103756]; GTF2E2 (IntAct/BioGRID) [PMID 28514442, 33961781].
VRK1 interacts with GUSB (BioGRID) [PMID 33961781]; H1-0 (BioGRID) [PMID 28927264]; H1-10 (BioGRID) [PMID 28927264]; H1-2 (BioGRID) [PMID 28927264]; H1-4 (BioGRID) [PMID 28927264]; H2AC14 (BioGRID) [PMID 28927264, 35271311]; H2AC6 (BioGRID) [PMID 28927264]; H2AX (IntAct) [PMID 25923214]; H2AZ2 (BioGRID) [PMID 28927264]; H2BC10 (IntAct/BioGRID) [PMID 25281560, 34079125]; H2BC14 (BioGRID) [PMID 28927264]; H2BC21 (BioGRID) [PMID 17938195, 28927264]; H2BC26 (BioGRID) [PMID 28927264]; H2BC4 (IntAct/BioGRID) [PMID 25281560, 34079125]; H2BC6 (IntAct/BioGRID) [PMID 25281560, 34079125]; H2BC7 (IntAct/BioGRID) [PMID 25281560, 34079125]; H2BC8 (IntAct/BioGRID) [PMID 25281560, 34079125]; H3-3A (BioGRID) [PMID 28927264, 36089195]; H3-3B (BioGRID) [PMID 28927264, 36089195]; H3-4 (IntAct/BioGRID) [PMID 26068304, 29340707]; H3C1 (IntAct/BioGRID) [PMID 25281560, 34079125, 36089195]; H3C10 (IntAct/BioGRID) [PMID 25281560, 34079125, 36089195]; H3C11 (IntAct/BioGRID) [PMID 25281560, 34079125, 36089195]; H3C12 (IntAct/BioGRID) [PMID 25281560, 34079125, 36089195]; H3C13 (BioGRID) [PMID 17938195].
VRK1 interacts with H3C14 (BioGRID) [PMID 17938195]; H3C15 (BioGRID) [PMID 17938195]; H3C2 (IntAct/BioGRID) [PMID 25281560, 34079125, 36089195]; H3C3 (IntAct/BioGRID) [PMID 25281560, 34079125, 36089195]; H3C4 (IntAct/BioGRID) [PMID 25281560, 34079125, 36089195]; H3C6 (IntAct/BioGRID) [PMID 25281560, 34079125, 36089195]; H3C7 (IntAct/BioGRID) [PMID 25281560, 34079125, 36089195]; H3C8 (IntAct/BioGRID) [PMID 25281560, 34079125, 36089195]; H4C1 (BioGRID) [PMID 28927264]; H4C11 (BioGRID) [PMID 28927264]; H4C12 (BioGRID) [PMID 28927264]; H4C13 (BioGRID) [PMID 28927264]; H4C14 (BioGRID) [PMID 28927264]; H4C15 (BioGRID) [PMID 28927264]; H4C16 (BioGRID) [PMID 28927264]; H4C2 (BioGRID) [PMID 28927264]; H4C3 (BioGRID) [PMID 28927264]; H4C4 (BioGRID) [PMID 28927264]; H4C5 (BioGRID) [PMID 28927264]; H4C6 (BioGRID) [PMID 28927264]; H4C7 (BioGRID) [PMID 28927264]; H4C8 (BioGRID) [PMID 28927264]; H4C9 (BioGRID) [PMID 28927264]; HADHA (BioGRID) [PMID 28927264]; HDDC3 (BioGRID) [PMID 33961781].
VRK1 interacts with HMGA1 (BioGRID) [PMID 28927264]; HMGA2 (BioGRID) [PMID 28927264]; HNRNPA1 (BioGRID) [PMID 28927264]; HNRNPA2B1 (BioGRID) [PMID 28927264]; HNRNPA3 (BioGRID) [PMID 28927264]; HNRNPC (BioGRID) [PMID 28927264]; HNRNPCL2 (BioGRID) [PMID 33961781]; HNRNPD (BioGRID) [PMID 28927264]; HNRNPF (BioGRID) [PMID 28927264]; HNRNPM (BioGRID) [PMID 28927264]; HNRNPU (BioGRID) [PMID 28927264]; HOXC5 (BioGRID) [PMID 33961781]; HP1BP3 (BioGRID) [PMID 35271311]; HSD3B2 (IntAct/BioGRID) [PMID 28514442]; HSPA4 (BioGRID) [PMID 28927264]; HSPA8 (BioGRID) [PMID 28927264, 32687490]; HSPA9 (BioGRID) [PMID 28927264]; HSPD1 (BioGRID) [PMID 28927264]; IGF2BP1 (BioGRID) [PMID 28927264]; IL20RA (BioGRID) [PMID 33961781]; IZUMO1 (BioGRID) [PMID 28927264]; JUN (IntAct/BioGRID) [PMID 15378002, 25609649]; KAT5 (IntAct) [PMID 33076429]; KIF14 (BioGRID) [PMID 28927264]; KIF22 (BioGRID) [PMID 35271311].
VRK1 interacts with KLHL20 (BioGRID) [PMID 33961781]; LAMTOR1 (BioGRID) [PMID 35271311]; LAMTOR2 (BioGRID) [PMID 35271311]; LAMTOR3 (BioGRID) [PMID 35271311]; LAMTOR5 (BioGRID) [PMID 35271311]; LMNB1 (BioGRID) [PMID 34079125]; MACROH2A1 (BioGRID) [PMID 28927264]; MACROH2A2 (BioGRID) [PMID 35271311]; MAD1L1 (BioGRID) [PMID 28927264]; MATR3 (BioGRID) [PMID 28927264]; MDC1 (BioGRID) [PMID 28927264]; MED17 (BioGRID) [PMID 33961781]; MILR1 (BioGRID) [PMID 33961781]; MND1 (BioGRID) [PMID 33961781]; MRPL42 (BioGRID) [PMID 33961781]; MYO9B (BioGRID) [PMID 35271311]; NAP1L1 (BioGRID) [PMID 28927264]; NBN (IntAct/BioGRID) [PMID 26869104]; NCAPG2 (BioGRID) [PMID 33961781]; NCL (BioGRID) [PMID 28927264]; NPM1 (BioGRID) [PMID 28927264]; NR2C2 (BioGRID) [PMID 30463901]; NUCB1 (BioGRID) [PMID 28927264]; NUPR1 (BioGRID) [PMID 32780723]; NVL (BioGRID) [PMID 28927264].
VRK1 interacts with OGT (BioGRID) [PMID 32994395]; OSGEP (BioGRID) [PMID 33961781]; PAK4 (IntAct) [PMID 29100370]; PARP1 (BioGRID) [PMID 28927264, 34079125]; PCF11 (BioGRID) [PMID 28927264]; PEX3 (BioGRID) [PMID 34079125]; PHIP (BioGRID) [PMID 35271311]; PHKA2 (BioGRID) [PMID 33961781]; PIPSL (BioGRID) [PMID 33961781]; PLEKHA4 (BioGRID) [PMID 31091453]; PLK3 (IntAct/HPRD) [PMID 19103756]; PRELID1 (BioGRID) [PMID 33961781]; PRKDC (BioGRID) [PMID 28927264]; PRKN (BioGRID) [PMID 35509820]; PRPF19 (BioGRID) [PMID 28927264]; PTBP1 (BioGRID) [PMID 28927264]; PYM1 (BioGRID) [PMID 22939629]; RACGAP1 (BioGRID) [PMID 26344197]; RAD50 (BioGRID) [PMID 35271311]; RAI1 (BioGRID) [PMID 35271311]; RAN (IntAct) [PMID 18617507]; RARA (BioGRID) [PMID 28927264]; RBM25 (BioGRID) [PMID 22939629]; RBMXL1 (BioGRID) [PMID 28927264]; RCC1 (IntAct) [PMID 18617507].
VRK1 interacts with RIF1 (BioGRID) [PMID 35271311]; RNF31 (BioGRID) [PMID 33961781]; RNF8 (IntAct/BioGRID) [PMID 26869104]; RPA1 (IntAct/BioGRID) [PMID 32707033]; RPL10 (BioGRID) [PMID 28927264]; RPL10A (BioGRID) [PMID 28927264]; RPL11 (BioGRID) [PMID 28927264]; RPL12 (BioGRID) [PMID 28927264]; RPL13 (BioGRID) [PMID 28927264]; RPL13A (BioGRID) [PMID 28927264]; RPL14 (BioGRID) [PMID 28927264]; RPL15 (BioGRID) [PMID 28927264]; RPL17 (BioGRID) [PMID 28927264]; RPL18 (BioGRID) [PMID 28927264]; RPL18A (BioGRID) [PMID 28927264]; RPL19 (BioGRID) [PMID 28927264]; RPL21 (BioGRID) [PMID 28927264]; RPL22 (BioGRID) [PMID 28927264]; RPL23 (BioGRID) [PMID 28927264]; RPL23A (BioGRID) [PMID 28927264]; RPL24 (BioGRID) [PMID 28927264]; RPL26 (BioGRID) [PMID 28927264]; RPL27 (BioGRID) [PMID 28927264]; RPL27A (BioGRID) [PMID 28927264]; RPL28 (BioGRID) [PMID 28927264].
VRK1 interacts with RPL29 (BioGRID) [PMID 28927264]; RPL3 (BioGRID) [PMID 28927264]; RPL30 (BioGRID) [PMID 28927264]; RPL31 (BioGRID) [PMID 28927264]; RPL32 (BioGRID) [PMID 28927264]; RPL34 (BioGRID) [PMID 28927264]; RPL35 (BioGRID) [PMID 28927264]; RPL35A (BioGRID) [PMID 28927264]; RPL36 (BioGRID) [PMID 28927264]; RPL36A (BioGRID) [PMID 28927264]; RPL37A (BioGRID) [PMID 28927264]; RPL38 (BioGRID) [PMID 28927264]; RPL4 (BioGRID) [PMID 28927264]; RPL5 (BioGRID) [PMID 28927264]; RPL6 (BioGRID) [PMID 28927264]; RPL7 (BioGRID) [PMID 28927264]; RPL7A (BioGRID) [PMID 28927264]; RPL8 (BioGRID) [PMID 28927264]; RPL9 (BioGRID) [PMID 28927264]; RPL9P7 (BioGRID) [PMID 28927264]; RPL9P8 (BioGRID) [PMID 28927264]; RPLP0 (BioGRID) [PMID 28927264]; RPLP2 (BioGRID) [PMID 28927264]; RPS11 (BioGRID) [PMID 28927264]; RPS13 (BioGRID) [PMID 28927264].
VRK1 interacts with RPS14 (BioGRID) [PMID 28927264]; RPS15 (BioGRID) [PMID 28927264]; RPS15A (BioGRID) [PMID 28927264]; RPS16 (BioGRID) [PMID 28927264]; RPS17 (BioGRID) [PMID 28927264]; RPS18 (BioGRID) [PMID 28927264]; RPS19 (BioGRID) [PMID 28927264]; RPS2 (BioGRID) [PMID 28927264]; RPS20 (BioGRID) [PMID 28927264]; RPS23 (BioGRID) [PMID 28927264]; RPS24 (BioGRID) [PMID 28927264]; RPS25 (BioGRID) [PMID 28927264]; RPS26 (BioGRID) [PMID 28927264]; RPS27 (BioGRID) [PMID 28927264]; RPS27A (BioGRID) [PMID 28927264]; RPS29 (BioGRID) [PMID 28927264]; RPS3 (BioGRID) [PMID 28927264]; RPS3A (BioGRID) [PMID 28927264]; RPS4X (BioGRID) [PMID 28927264]; RPS6 (BioGRID) [PMID 28927264]; RPS7 (BioGRID) [PMID 28927264]; RPS8 (BioGRID) [PMID 28927264]; RPS9 (BioGRID) [PMID 28927264]; RYBP (IntAct/BioGRID) [PMID 33961781, 34316702]; SDR42E2 (BioGRID) [PMID 28927264].
VRK1 interacts with SERBP1 (BioGRID) [PMID 33961781]; SERPINB5 (IntAct/BioGRID) [PMID 26186194, 28514442, 33961781]; SETD5 (BioGRID) [PMID 28927264]; SF3B5 (BioGRID) [PMID 22939629]; SFPQ (BioGRID) [PMID 28927264]; SLAIN2 (BioGRID) [PMID 33961781]; SLC38A7 (IntAct/BioGRID) [PMID 28514442]; SMARCA1 (BioGRID) [PMID 35271311]; SMIM12 (IntAct/BioGRID) [PMID 28514442]; SNCA (BioGRID) [PMID 36634849]; SNRNP27 (IntAct/BioGRID) [PMID 28514442, 33961781]; SNRPE (BioGRID) [PMID 28927264]; SNW1 (IntAct/BioGRID) [PMID 20467437]; SOX2 (IntAct) [PMID 27334688]; SPRTN (BioGRID) [PMID 33961781]; SRP14 (BioGRID) [PMID 28927264]; SRPK2 (IntAct/BioGRID) [PMID 23602568]; SRSF3 (BioGRID) [PMID 28927264]; SRSF6 (BioGRID) [PMID 28927264]; SRSF7 (BioGRID) [PMID 28927264]; SSB (BioGRID) [PMID 28927264]; SSRP1 (BioGRID) [PMID 28927264]; SUPT16H (BioGRID) [PMID 28927264]; SUZ12 (BioGRID) [PMID 35271311]; SYNCRIP (BioGRID) [PMID 28927264].
VRK1 interacts with SYT6 (BioGRID) [PMID 33961781]; TAGAP (BioGRID) [PMID 33961781]; TBC1D9 (BioGRID) [PMID 33961781]; TFAP4 (BioGRID) [PMID 19505873]; TIPARP (BioGRID) [PMID 35439318]; TJP2 (BioGRID) [PMID 28927264]; TMPRSS12 (BioGRID) [PMID 33961781]; TNFAIP3 (BioGRID) [PMID 28927264]; TOP2A (BioGRID) [PMID 28927264]; TOP2B (BioGRID) [PMID 35271311]; TP53 (IntAct/BioGRID/HPRD) [PMID 10747897, 10951572, 11883897, 15542844, 24492002, 29340707]; TP53BP1 (IntAct) [PMID 22621922]; TRAF2 (BioGRID) [PMID 28927264]; TRIM21 (BioGRID) [PMID 28927264]; TRIM25 (BioGRID) [PMID 29117863]; TRIM28 (BioGRID) [PMID 29955894]; TRIM67 (BioGRID) [PMID 36215168]; TRMT1L (BioGRID) [PMID 22939629]; TUBA1C (BioGRID) [PMID 28927264]; TUBB (BioGRID) [PMID 28927264]; USP1 (BioGRID) [PMID 36352191]; USP14 (BioGRID) [PMID 30425250]; USP47 (IntAct/BioGRID) [PMID 28514442, 33961781]; VPS52 (BioGRID) [PMID 22939629]; VRK3 (IntAct) [PMID 18617507].
VRK1 interacts with XRCC5 (BioGRID) [PMID 28927264]; XRCC6 (BioGRID) [PMID 28927264]; ZBTB42 (IntAct/BioGRID) [PMID 28514442, 33961781]; ZIC2 (BioGRID) [PMID 33961781]; ZNF330 (BioGRID) [PMID 34079125]; ZNF512 (BioGRID) [PMID 35271311]; ZRANB1 (BioGRID) [PMID 35944360].
VRK1 is in a complex with AURKB (CORUM) [PMID 29340707]; NBN (CORUM) [PMID 26869104]; RNF8 (CORUM) [PMID 26869104]; SOX2 (CORUM) [PMID 27334688].